Term: ICD10:Q253
Species: Homo sapiens
Database: DISEASES (Jensen lab), knowledge channel; confidence from 1 to 5

Genes annotated directly (1):
- ELN (elastin): confidence 5, MedlinePlus
